# PMC6547541-13059 2019 1713 MOESM2 ESM.xlsx-Betw UP-Unnamed 23

Organism: Homo sapiens
Source: Enrichr library Rummagene signatures
Set type: gene sets mined from supplementary tables of open-access papers
Resource: https://rummagene.com/

Labelled up (93):
RIPPLY2, EAPP, PSMD4, TAF9, NDUFB11, RHCG, LDB2, ZCCHC12, NCK2, GDF15, VARS1, TMSB4X, SNAI2, SF3B4, MRPL14, PSME1, RPS6KA5, NFASC, HGF, ZCCHC18, SSBP3, PHF1, EZH2, HEY1, SLC2A3,
KCNMA1, KIF1C, MAPK12, SLC7A7, TRIM6, HCN2, JAM3, TEAD3, NME1-NME2, NUP93, PEX14, POMC, SUSD4, PHB2, PRKG1, RPL31, FZD8, RUNX1T1, PHGDH, TNFSF13, SLIT3, F2R, RPS14, URM1, PRDM1,
SNTB1, FOXP2, NME2, NR0B1, POU2F3, PFN1, PPP1CA, SYT11, LARP1, PIN1, ZNF385A, USP2, RPL11, EIF5A, CREB3, NME2P1, RPS21, PSMB5, RPL4, TBL1X, NKX2-2, HYAL2, DBP, PSMC2, EIF5AL1,
VEGFB, YBX1, HAX1, TCEAL1, FBXL15, ZFP36L2, SERPINE2, TBL1Y, ELOB, SLC2A14, SGK3, MAPRE3, INS, TIMM13, RAB26, NANOS1, TCF7, C8orf44-SGK3

Study: PMC6547541
